Organism: Homo sapiens
Source: ChEA3 tissue library, breast
Content: genes co-expressed with the factor in samples of this tissue

Co-expressed genes (300):
ASXL2 BMPR2 GSK3B RNF111 EIF4G3 CNOT1 LATS1 AFF4 DDI2 TRIP12 AKAP11 XPR1 HELZ PTPN13 IQGAP1 FHIP1A WDFY3 MANEA ASCC3 NF1 SLC35D1 HIVEP1 OSBPL11 YTHDC2 TRIM32
RTTN DIP2B SMARCC1 AMMECR1L ALS2 CSNK1G1 PIKFYVE CAMSAP2 CLOCK MED14 TMCC1 RBM12 ANKRD17 USO1 CCNT1 KDM6A TCF12 TAS2R6P YLPM1 TMEM131 YTHDF3 SLC7A1 GRIP1 SUPT20H APC
CLCA2 KDM3B UBR3 ZMYM4 KPNA4 USP34 CDC73 PALB2 UBQLN2 NFXL1 TMEM131L EXOC6B UGGT1 DSP HMGCR TGFBRAP1 ENTPD7 SEC24A UBR1 SELENOI PIK3C2A R3HDM1 COBLL1 ZNF770 ZNF507
HUWE1 PDZD8 MYO5A ZBTB39 SLC39A10 LAMP2 FLRT3 CSNK2A2 FAT1 GORASP2 PUM2 PSME4 PTBP3 TMLHE PRR14L TJP1 BTBD7 RAB7A RNMT LARP4 PAPOLA USP9X MFAP3 AHCYL2 ACTG1P21
UBA6 NSD1 PDS5A SMARCAD1 ZC3H7A MLLT10 WNK1 CREB1 G3BP2 ZFYVE9 ANAPC1 UBQLN1 SENP1 TANC1 DNAJC13 ZBTB33 TMEM184C ABCA12 SCAF4 XPO4 DOP1A ZKSCAN2 KDM1B DSC3 PTPRK
KIAA0753 ATP2A2 SCAF8 LMTK2 MAPK6 TMEM154 KIAA1549 STIM2 NHS RANBP2 MTRNR2L8 AQR ICE1 NIPAL4 MBLAC2 NFYA QSER1 RP11-416L21.2 CASK ZNF407 PRKCI SOS1 KIDINS220 EFL1 FNDC3A
ATP11B DMXL1 OTUD4 UBE4B ATP2C1 PROSER1 CLASP1 TEX2 FAT2 MTRNR2L2 ARK2N FBXO30 SMG1 ATRN NCR3LG1 POLR3B ITGAV VWA8 ENOX2 TRRAP SLC38A2 PTP4A1 GALNT3 LIG4 RPL29P24
SLC16A1 FRAS1 AFF1 RIC1 RP11-395G17.1 EDEM1 CCNJ NFAT5 PRRG1 SEC61A2 SERINC5 SLC30A6 SIN3A FUBP1 NCKAP1 RCBTB1 ERCC6 LRBA OLA1 HSPA4L ZBTB24 SLC22A15 RP11-759L5.2 SSR1 LNX2
KIAA1671 ADAM17 TMEM260 RP11-927P21.12 AP4E1 CBX5 PRRC1 RP11-598P20.3 TAB2 AC090960.1 DHX32 RP11-95J11.1 DPP8 MTRNR2L6 GATAD2B TMED10 RP11-214K3.5 RNF6 CARMIL1 PRKAB2 RAB1A FZD6 PERP TMEM117 ATG2B
DCAF17 CTD-2339M3.1 CDHR1 THAP5P1 SLC30A1 PKN2 RP11-453E17.3 WASF1 AP1G1 ATXN7 WRN RB1 MRTFB KIF21A ARL5B CCDC6 PIK3R4 AREL1 CUL3 BMP2K RPL10L EOGT ZNF260 ZDHHC9 HS2ST1
ARHGAP21 SGPL1 INO80D FEM1B LEMD3 IVNS1ABP ELK4 ARID2 RP11-123N4.4 USP24 CWH43 MIB1 DICER1 LTN1 C1orf74 ZNF280C HSPA8P14 CTTNBP2NL DSC2 COL17A1 RAPH1 UBP1 NECTIN1 GFM2 ITGA6
GTF2I NETO2 HEATR5B ALMS1 ATR CD109 ATF7IP SLC6A15 AGFG1 NIPAL2 WASL SMG7 PHKA1 MBTPS2 HEATR1 KLF5 EFCAB14 FGD6 LRP6 ZBTB21 ZFX SAP130 ADAM10 TCP11L1 RP11-367O10.1

Transcription factor: RFX7 (regulatory factor X7)
